Testosterone
Homo sapiens, Enrichr library Metabolomics Workbench Metabolites 2022

Set type: enzymes and proteins linked to a metabolite
Resource: https://www.metabolomicsworkbench.org/

Genes (27):
UGT2B28, HSD3B2, UGT2B7, SRD5A1, UGT2B11, SRD5A2, CYP19A1, UGT2A1, UGT1A7, UGT2A2, SRD5A3, UGT1A4, UGT1A9, UGT2B15, UGT1A8, HSD17B3, UGT2B10, UGT1A6, HSD17B6, UGT1A10, AKR1D1, UGT1A1, UGT2B4, HSD3B1, UGT1A3,
UGT2B17, UGT1A5
